Organism: Homo sapiens
Source: Human Phenotype Ontology gene annotations

Genes with this phenotype in their diseases (1):
- LIPA: lysosomal acid lipase deficiency (OMIM:278000, 7/7); Wolman disease (OMIM:620151, 2/2)

Phenotype: Reduced lysosomal acid lipase activity
Reduction in the activity of lysosomal acid lipase (LAL) in the blood. Lysosomal lipase activity is measured. LAL hydrolyzes cholesteryl esters derived from cell internalization of plasma lipoproteins.
Identifier: HP:0031205
Synonyms: Reduced leukocyte acid lipase activity
Parent terms: is a Abnormal circulating enzyme concentration or activity
